Relations of Homo sapiens PIEZO1 in MSigDB transcription factor motif sets, through Pathway Commons

PIEZO1 has its expression controlled by ESRRA; GCM1; SMAD4; SPI1.